glucosidase activity
Homo sapiens, Gene Ontology annotations

Catalysis of the hydrolysis of glucosyl compounds, substances containing a group derived from a cyclic form of glucose or a glucose derivative.

Identifier: GO:0015926
Parent terms: is a hydrolase activity, hydrolyzing O-glycosyl compounds
Child terms with annotated genes: beta-glucosidase activity (5); protein-glucosylgalactosylhydroxylysine glucosidase activity (1); alpha-glucosidase activity (8)
Aspect: molecular function
Evidence codes: TAS traceable author statement

Genes annotated directly (1):
- MOGS (mannosyl-oligosaccharide glucosidase): enables, TAS PMID:7635146

Further genes annotated to more specific terms (13):
AGL, GAA, GANAB, GANC, GBA1, GBA2, GBA3, KL, LCT, MGAM, MGAM2, PGGHG, SI
